Transcription factor: EGR4 (early growth response 4)
Species: Homo sapiens
Database: ChEA3 tissue library, urinary
Content: genes co-expressed with the factor in samples of this tissue

Co-expressed genes (300):
RP13-77O11.8, SSX15P, RP13-16H11.9, FRG2FP, C1QL2, GRP, AC073135.3, OR4E2, NEUROD6, KRT40, RP11-552J9.11, PRAC1, SPPL2C, LMX1A, RP11-552J9.9, KCNK18, SLC18A3, GSC, ADRA1D, ADGRA1, NKX2-2, PCDH8, ARX, LOXHD1, TMEM114,
OR4E1, AMER2, PAX7, FFAR3, VAX1, STMN4, SPHKAP, UGT3A2, ADARB2, SOX1, KRTAP4-11, FRG2C, NEU4, CTC-327F10.1, TPTE2, SHISA7, CYP26B1, MLC1, DRD2, TMEM215, SSX19P, TRMT9B, DKK2, GSTM3P1, GOT1L1,
SERTM1, STEAP1, RP13-34L8.7, ACTN2, RP11-728L1.1, SSX6P, ARPP21, PGLYRP2, JAKMIP2, KRTAP10-6, AIFM1P1, KRTAP21-1, RP11-552J9.12, ANKRD18DP, SHANK1, KRTAP10-13P, CTB-16J4.1, CHAT, LINGO1, RP11-38O23.7, NR0B1, SYN1, ARC, ISM2, XG,
BDP1, BRINP2, GPR142, SCN1A, DLG2, REEP1, RP11-552J9.1, RP11-344N17.12, GABRD, NPW, RP11-159H10.1, KRTAP10-8, KDSR, PCDHB3, NSUN6, KB-288A10.19, ADGRG2, NKX6-1, SSX8P, RP11-369K16.1, CTD-2197M16.1, IGHV3-71, PCDHA3, LIPI, MARK2P11,
AKAP7, KRTAP4-8, MYOM2, RP11-185O21.1, KSR1, SEPTIN5, GPR42, GAL3ST2, PRKCB, TRAV1-2, TAFA5, SLCO5A1, TSPY20P, RP11-157B13.13, RP11-157B13.3, OR7E156P, HAP1, KMO, VN1R96P, TRAPPC2P7, TCERG1L, XAGE1B, SCG2, RP11-69M1.1, PCDHA2,
PCDHB16, LONRF1, XAGE1A, SYT4, PNMA3, SSX9P, NPY, ALX4, TOX2, RP11-552E4.3, CHN2, KRTAP4-12, STEAP2, CCDC171, PUDPP2, GDAP1, PCSK2, CDH23, RCN3, RPL7AP64, AP4B1, ENPP1, TSPAN8, RP11-361A23.1, SSX11P,
AGAP12P, CRHR1, IGLV2-5, WDR70, GFRA2, KRTAP10-7, RTP5, NPAS4, GP1BB, TLE2, SHTN1, OLFM2, CLVS2, CLEC11A, ABRAXAS1, ZNF276, KRTAP12-4, GRM2, TSHZ3, LMO2, STEAP3, BTBD17, SSX3, CSPG5, IGSF21,
CCER2, PCDHGB2, STRCP1, DUSP5, APBB3, MCF2, ADRB3, TENT5A, EGR2, MUPP, RP11-344N17.15, LRRC4C, RP11-5A19.5, KRTAP10-10, NDST4, SLC24A3, NRN1, ITM2A, AC073135.2, TRAV6, TSPEAR, TRIB1, RPS3AP35, TMPRSS9, SNX3P1X,
CALCB, MAPT, PCDHGA12, ATF3, CCK, KCNAB3, ADAMTS10, CDRT15P5, PCDH17, FRMPD2B, DPF3, LY6H, JPH1, SEZ6L, SEC31B, IGLON5, U82670.9, RCOR1, RP11-13A1.2, RP11-949J7.8, MACROH2A2, KRTAP12-2, GYG2, FAM238B, DOC2GP,
CARMIL3, PLPP6, C22orf15, STARD13, RIPOR3, ARHGEF6, LMLN, SLC35F3, WSB1, DLG4, TSPYL2, ECE2, DAB1, TMEM59L, PRICKLE4, CGREF1, USP9YP2, SLITRK1, PCDHB4, ARHGAP17, OR7E104P, NPDC1, MTND2P20, OTUD1, KRTAP10-5,
CSRNP1, SLC16A11, PCDHA8, VDAC1P9, GLI4, OSGEP, ASGR1, SLC16A8, CTC-523E23.10, HOXC11, SRF, LRRC24, ARHGEF1, HMCN1, FAM156B, JPH4, STING1, BCL11B, ZNF177, SMARCD3, ZC3H13, SCNN1D, MMP17, FNBP1, ANKRD26P3,
CEACAM21, NCKAP1L, ZDHHC3, GLG1, CH17-64J14.4, PCDHB10, KRTAP10-11, OR2L5, TPTE2P1, SFTPA3P, MTND4LP17, FOXI3, KRTAP4-7, GRM8, DUX4L46, SIK1, CRISPLD1, SHC2, GRIK3, OR10G1P, TRAV3, KRTAP10-12, BNIP5, PCDHA1, CACNA1B
